Relations of Homo sapiens CA6 in curated interaction databases, through Pathway Commons

CA6 interacts with AAAS (BioGRID) [PMID 33961781]; ADAMTS7 (BioGRID) [PMID 33961781]; BCKDHA (BioGRID) [PMID 33961781]; BMP1 (BioGRID) [PMID 33961781]; C10orf53 (BioGRID) [PMID 33961781]; CARNMT1 (BioGRID) [PMID 33961781]; CD151 (BioGRID) [PMID 33961781]; CDK5RAP1 (BioGRID) [PMID 33961781]; CORO1C (BioGRID) [PMID 33961781]; DCAF6 (BioGRID) [PMID 33961781]; DDX19B (BioGRID) [PMID 33961781]; EDEM3 (BioGRID) [PMID 33961781]; ERFE (BioGRID) [PMID 33961781]; FBXL12 (BioGRID) [PMID 33961781]; FBXO21 (BioGRID) [PMID 33961781]; FOXO1 (BioGRID) [PMID 36964488]; FOXRED2 (BioGRID) [PMID 33961781]; FRMD1 (IntAct/BioGRID) [PMID 28514442, 33961781]; GALNT18 (BioGRID) [PMID 33961781]; GANAB (BioGRID) [PMID 33961781]; GAS6 (BioGRID) [PMID 33961781]; HBQ1 (BioGRID) [PMID 33961781]; HKDC1 (BioGRID) [PMID 33961781]; HSPA5 (BioGRID) [PMID 33961781]; HTN3 (BioGRID) [PMID 26544073].
CA6 interacts with IDUA (BioGRID) [PMID 33961781]; IMMP1L (BioGRID) [PMID 33961781]; KRT31 (IntAct/BioGRID) [PMID 25416956]; KRT40 (IntAct/BioGRID) [PMID 25416956]; L2HGDH (BioGRID) [PMID 33961781]; LAMA5 (BioGRID) [PMID 33961781]; LOXL2 (BioGRID) [PMID 33961781]; LPCAT2 (BioGRID) [PMID 33961781]; LPCAT4 (BioGRID) [PMID 33961781]; METRNL (BioGRID) [PMID 33961781]; MYO9B (BioGRID) [PMID 33961781]; NOTCH2NLA (IntAct/BioGRID) [PMID 24722188, 25416956]; NPC2 (BioGRID) [PMID 33961781]; OLFM2 (BioGRID) [PMID 33961781]; P3H3 (BioGRID) [PMID 33961781]; PCBP3 (BioGRID) [PMID 33961781]; PCSK9 (BioGRID) [PMID 33961781]; PEX6 (BioGRID) [PMID 33961781]; PLAU (BioGRID) [PMID 33961781]; PLXNA1 (BioGRID) [PMID 33961781]; PLXNA2 (BioGRID) [PMID 33961781]; PLXNA3 (BioGRID) [PMID 33961781]; POLDIP2 (BioGRID) [PMID 33961781]; POMGNT2 (BioGRID) [PMID 33961781]; PPOX (BioGRID) [PMID 33961781].
CA6 interacts with PRF1 (BioGRID) [PMID 33961781]; PTCD2 (BioGRID) [PMID 33961781]; QSOX1 (BioGRID) [PMID 33961781]; RAD51C (BioGRID) [PMID 33961781]; RHOBTB3 (BioGRID) [PMID 33961781]; RTCA (BioGRID) [PMID 33961781]; RTEL1 (BioGRID) [PMID 33961781]; SETX (BioGRID) [PMID 33961781]; SLC27A1 (BioGRID) [PMID 33961781]; SLCO1A2 (BioGRID) [PMID 33961781]; STK11 (BioGRID) [PMID 33961781]; TIMM10 (BioGRID) [PMID 33961781]; TRMT2A (BioGRID) [PMID 33961781]; TUBA1A (BioGRID) [PMID 33961781]; TUBB (BioGRID) [PMID 33961781]; TUBB8 (BioGRID) [PMID 33961781]; UBR2 (BioGRID) [PMID 33961781]; WNT16 (BioGRID) [PMID 33961781].